cullin-RING ubiquitin ligase complex
Schizosaccharomyces pombe, Gene Ontology annotations

Any ubiquitin ligase complex in which the catalytic core consists of a member of the cullin family and a RING domain protein; the core is associated with one or more additional proteins that confer substrate specificity.

Identifier: GO:0031461
Synonyms: CRL complex; cullin complex
Parent terms: is a ubiquitin ligase complex
Child terms with annotated genes: anaphase-promoting complex (15); SCF ubiquitin ligase complex (15); Cul3-RING ubiquitin ligase complex (1); Cul8-RING ubiquitin ligase complex (3); Cul4-RING E3 ubiquitin ligase complex (12)
Aspect: cellular component
Evidence codes: IBA biological aspect of ancestor; IEA electronic annotation; ISS sequence or structural similarity

Genes annotated directly (6):
- cul3 (cullin 3): part of, IEA
- cul1 (cullin 1): part of, IEA
- glm2 (ubiquitin-protein transferase inhibitor Glm2): part of, IBA
- rbx1 (SCF ubiquitin ligase complex subunit Rbx1): part of, IBA
- cul4 (CLRC complex subunit, cullin 4): part of, IEA
- knd1 (cullin-associated NEDD8-dissociated protein 1): part of, ISS

Further genes annotated to more specific terms (41):
- apc10 (anaphase-promoting complex substrate recognition subunit Apc10)
- apc11 (anaphase-promoting complex ubiquitin -protein ligase E3 subunit Apc11)
- apc13 (anaphase-promoting complex TPR lobe accessory factor Apc13)
- apc14 (anaphase-promoting complex subunit Apc14)
- apc15 (anaphase-promoting complex platform subcomplex scaffold subunit Apc15)
- apc2 (anaphase-promoting complex cullin family subunit Apc2)
- apc5 (anaphase-promoting complex platform subcomplex scaffold TPR subunit Apc5)
- brc1 (BRCT domain protein Brc1)
- cdt2 (WD repeat protein Cdt2)
- clr4 (histone lysine H3-K9 methyltransferase (Suv39) Clr4)
- cut20 (anaphase-promoting complex platform subcomplex scaffold WD repeat subunit Apc4/Cut20)
- cut23 (anaphase-promoting complex TPR lobe subcomplex subunit Apc8)
- cut4 (anaphase-promoting complex platform subcomplex scaffold subunit Apc1)
- cut9 (anaphase-promoting complex TPR lobe subcomplex subunit Cut9/Apc6)
- dca7 (WD repeat-containing protein)
- ddb1 (protein Ddb1)
- fbh1 (DNA helicase I, ubiquitin ligase F-box adaptor Fbh1)
- hcn1 (anaphase-promoting complex TPR lobe accessory factor subunit Hcn1/Apc12)
- iqw1 (WD repeat-containing protein)
- mfr1 (ubiquitin ligase Mfr1)
- mms1 (E3 ubiquitin ligase complex subunit Mms1)
- mus7 (DNA repair protein Mus7/Mms22)
- ned8 (ubiquitin-like protein modifier for cullin Ned8)
- nuc2 (anaphase-promoting complex TPR lobe subcomplex subunit Apc3)
- pof1 (F-box/WD repeat-containing protein Pof1)
- pof11 (F-box/WD repeat protein Pof11)
- pof14 (F-box protein Pof14)
- pof2 (F-box protein Pof2)
- pof5 (F-box protein Pof5)
- pof7 (F-box protein Pof7)
- pop1 (cullin 1 adaptor protein Pop1)
- pop2 (F-box/WD repeat protein Pop2)
- raf1 (CLRC ubiquitin ligase complex WD repeat subunit Raf1/Dos1)
- raf2 (CLRC ubiquitin ligase complex subunit Raf2)
- rhp7 (DNA repair protein)
- rik1 (CLRC ubiquitin ligase complex WD repeat protein Rik1)
- skp1 (SCF ubiquitin ligase complex subunit Skp1)
- slp1 (ubiquitin ligase Slp1)
- suc1 (cyclin-dependent protein kinase regulatory subunit Suc1)
- wdr21 (WD-repeat family protein wdr21)
- wdr70 (WD repeat-containing protein)
